VPS13B
Homo sapiens, Harmonizome dataset Pathway Commons Protein-Protein Interactions

vacuolar protein sorting 13 homolog B (yeast). This gene encodes a potential transmembrane protein that may function in vesicle-mediated transport and sorting of proteins within the cell. This protein may play a role in the development and the function of the eye, hematological system, and central nervous system. Mutations in this gene have been associated with Cohen syndrome. Multiple splice variants encoding distinct isoforms have been identified for this gene. [provided by RefSeq, Jul 2008] (NCBI Entrez Gene Database, 157680)

Link: http://www.ncbi.nlm.nih.gov/gene/157680
Set type: interacting protein
Association: protein-protein associations from low-throughput or high-throughput protein-protein interaction data
Measurement: association by data aggregation

Genes (67):
ACACA, ADAM22, AHCYL1, AHCYL2, AHNAK, AP2A1, AP2M1, C1QBP, CPS1, CRY1, CRY2, CSNK1D, CSNK1E, CUL2, DVL2, EIF4A1, EIF5A, ELOB, FAM110A, FAM110B, FAM110C, FAM199X, FARP2, GAPVD1, GPI,
HMMR, HNRNPA1, KLHDC3, LTV1, MCC, MIF, MTA2, NACA4P, NME1, NME2P1, PCBP1, PER1, PER2, PFN1, PGK1, PKM, PPIA, PPP6R3, PRDX4, PRMT5, RAN, RASAL2, RRP12, SACK1B, SACK1D,
SACK1H, SAV1, SEC13, SEC16A, SNX22, SNX24, STK3, STOX2, TAGLN2, TKT, TSR1, UBC, UNC45A, USP9X, USP9Y, WDR5, ZSWIM8
